Organism: Saccharomyces cerevisiae S288C
Source: Gene Ontology annotations
Aspect: biological process
Evidence codes: IMP mutant phenotype

Genes annotated directly (1):
- RCF1 (respiratory supercomplex assembly factor RCF1): involved in, IMP PMID:31591265

GO term: regulation of proton transport
Any process that modulates the frequency, rate or extent of proton transport into, out of or within a cell, or between cells, by means of some agent such as a transporter or pore.
Identifier: GO:0010155
Parent terms: is a regulation of monoatomic cation transmembrane transport
Regulates: regulates proton transmembrane transport
